GO term: armadillo repeat domain binding
Species: Sus scrofa
Database: Gene Ontology annotations
Description: Binding to an armadillo repeat domain, an approximately 40 amino acid long tandemly repeated sequence motif first identified in the Drosophila segment polarity protein armadillo. Arm-repeat proteins are involved in various processes, including intracellular signaling and cytoskeletal regulation.
Identifier: GO:0070016
Synonyms: Arm repeat domain binding; armadillo domain binding; armadillo repeat binding
Parent terms: is a protein domain specific binding
Aspect: molecular function
Evidence codes: IEA electronic annotation

Genes annotated directly: enables, IEA (4):
- CNOT1 (CCR4-NOT transcription complex subunit 1)
- CTNNBIP1 (catenin beta interacting protein 1)
- LEF1 (lymphoid enhancer binding factor 1)
- TCF7L2 (transcription factor 7 like 2)
